Organism: Sus scrofa
Source: Gene Ontology annotations
Aspect: biological process
Evidence codes: IEA electronic annotation

Genes annotated directly (2):
- STX18 (syntaxin 18): involved in, IEA
- TBC1D20 (TBC1 domain family member 20): involved in, IEA

GO term: positive regulation of ER to Golgi vesicle-mediated transport
Any process that activates or increases the frequency, rate or extent of ER to Golgi vesicle-mediated transport.
Identifier: GO:1902953
Synonyms: positive regulation of endoplasmic reticulum to Golgi transport; positive regulation of endoplasmic reticulum to Golgi vesicle-mediated transport; positive regulation of ER to Golgi transport; positive regulation of rough endoplasmic reticulum to cis-Golgi transport; positive regulation of rough endoplasmic reticulum to cis-Golgi vesicle-mediated transport; positive regulation of rough ER to cis-Golgi transport
Parent terms: is a positive regulation of intracellular transport; is a regulation of ER to Golgi vesicle-mediated transport
Regulates: positively regulates endoplasmic reticulum to Golgi vesicle-mediated transport
